pore complex assembly (GO:0046931)
Mus musculus, miEAA, GO Annotations indirect mature

microRNAs (27):
- mmu-miR-15a-5p
- mmu-miR-7b-5p
- mmu-miR-1195
- mmu-miR-101c
- mmu-miR-136-5p
- mmu-miR-362-5p
- mmu-miR-340-5p
- mmu-miR-301b-3p
- mmu-miR-3089-5p
- mmu-miR-541-5p
- mmu-miR-1896
- mmu-miR-466f-3p
- mmu-miR-667-3p
- mmu-miR-216b-5p
- mmu-miR-297a-5p
- mmu-miR-139-5p
- mmu-miR-697
- mmu-miR-324-3p
- mmu-miR-878-3p
- mmu-miR-1199-5p
- mmu-miR-190a-5p
- mmu-miR-17-5p
- mmu-miR-9-5p
- mmu-miR-5135
- mmu-miR-673-5p
- mmu-miR-425-5p
- mmu-miR-489-3p
